# Quazepam

Organism: Homo sapiens
Source: Harmonizome dataset DrugBank Drug Targets
Set type: drug
Association: protein-drug associations by manual literature curation
Measurement: association by literature curation

Genes (19):
GABRR2 GABRD GABRB1 GABRG2 GABRB2 GABRR3 GABRP GABRQ GABRA3 GABRA5 GABRR1 GABRE GABRA4 GABRB3 GABRG3 GABRA6 GABRA2 GABRA1 GABRG1

Link: http://www.drugbank.ca/drugs/DB01589
